Organism: Homo sapiens
Source: Harmonizome dataset DisGeNET Gene-Disease Associations
Set type: disease
Association: gene-disease associations curated from genetic association studies
Measurement: genetic association by data aggregation from genome-wide association and other genetic association studies

Genes (406):
ABCB6 ACACA ACE ACKR3 ACP3 ACSL1 ACVR2A ADAR ADCYAP1 ADM ADSS1 AGK AGT AKAP13 AKR1B10 AKTIP ALB ALDH1A1 ALK ANGPTL2 ANGPTL4 ANKS4B ANXA2 APC APOB
APOBEC3G APRT AR ARID1A ASAP1 ASAP2 ASCL1 ATM ATRAID AURKA BAX BCL2 BECN1 BMI1 BMS1 BUB1 CA9 CABIN1 CACNA2D2 CADM1 CALR CANX CASP3 CAT CCL2
CCNA1 CCND1 CCR2 CCR5 CD163 CD247 CD274 CD276 CD34 CD44 CD80 CD82 CD86 CDC42 CDC6 CDH1 CDK2 CDKN1A CDKN2A CDKN3 CENPA CENPH CFDP1 CFLAR CHEK1
CIP2A CISH CMPK1 CMPK2 CNOT8 COMMD3-BMI1 CPE CPVL CRP CSF3 CST3 CTDSPL CTNNB1 CXCL12 CXCL8 CYCS CYP1A1 CYP2D6 DAPK1 DAXX DCLK3 DDX5 DIABLO DNMT1 DPH1
DUT EEF1A1 EFEMP1 EFEMP2 EGFR EI24 EIF4G2 EMC6 ENPEP ENTPD1 EPB41L3 ERAP1 ERBB2 ESR1 ESR2 EXT1 EZR FBN1 FBXW7 FGF2 FGF21 FGF23 FGFR2 FHIT FLNB
FN1 FOXM1 FOXO1 FOXP3 GABPA GATA3 GDF15 GEM GEMIN4 GLP1R GMNN GNAO1 GNL3 GSTM1 GSTM2 GSTT1 HAVCR1 HAVCR2 HIF1A HLA-A HLA-DQA1 HLA-DQB1 HLA-DQB2 HLA-DRB1 HLA-G
HMGA2 HMGB1 HPGDS HRAS HSPB1 HSPB2 HSPB3 IDO1 IDO2 IFNA1 IFNA13 IFNAR1 IFNAR2 IFNG IGF2 IGFBP5 IL10 IL1B IL2 IL33 IL6 IL7 IL9R IMP3 ITGA9
JAM3 KCNH1 KCNMA1 KDM4B KEAP1 KIR2DL5B KIR2DS4 KIR3DL1 KIR3DL3 KLF13 KLRC1 KLRC4-KLRK1 KLRK1 KRT14 KRT19 KRT7 LAMA3 LAMB2 LAMTOR5 LAPTM4B LCN2 LGALS3 LGALS9 LHX8 LIMD1
LIPA LPIN1 LRBA LTA MAL MAP2K5 MAPK1 MASP2 MBD2 MCM5 MDM2 MEST MET METTL9 MFAP1 MFN2 MGMT MIA2 MIB1 MICA MICB MKI67 MKRN1 MLH1 MLST8
MMP1 MMP2 MMP9 MMUT MPG MPO MRC1 MRPS30 MSI1 MT-CO2 MTHFR MTPAP MTR MTREX MTRR MUC1 MUL1 MYBL2 MYC MYO1B NANOG NELL1 NES NET1 NFE2L2
NLRP1 NME1 NOP53 NOTCH1 NQO1 NR4A1 NRK NRP1 NT5E NUMB NXF1 OR10A4 PANK2 PAPOLA PAX1 PCNA PDAP1 PDCD1LG2 PDE5A PDIA3 PDPN PDXP PEG10 PEG3 PGR
PIEZO1 PIK3CA PLAA PLAUR PMEL POLR2D POPDC2 POPDC3 POU2F1 POU2F2 POU4F1 POU5F1 PPARGC1A PPBP PPP1R2C PPP2R1B PRL PRLR PRPF38B PSMA1 PSMB8 PSMB9 PSMD2 PTCH1 PTEN
PTGER3 PTGS2 PTN PYCARD PYDC2 RAB5A RABGEF1 RAN RAP1A RAPGEF5 RARB RASSF1 RB1 RBBP4 RBL1 RBM45 RBP4 REG3A REN ROBO1 ROBO2 RP9 RUBCNL S100A11 S100A7
S100A9 SASH1 SDHD SEC14L2 SEC62 SEMA4A SEMA6A SERPINA5 SERPINB2 SERPINC1 SERPIND1 SERPINH1 SFN SIRT1 SIRT3 SIX1 SLC22A1 SLC22A2 SLC2A1 SLC52A3 SLC6A2 SLC6A5 SLIT2 SMAD4 SMARCAL1
SMOC1 SNAI1 SOD1 SOD2 SOX2 ST6GALNAC5 ST8SIA4 STAT3 STIL STING1 STS SULT1A1 SYCP3 TAFA4 TAP1 TERF2IP TERT TFPI TGFB1 TGFBR1 TIAM1 TLR2 TLR3 TLR4 TLR7
TLR8 TLR9 TNC TNF TNFRSF1B TP53 TP53BP1 TP63 TSPAN1 TUSC2 TWIST1 TWIST2 UBE2B UBE3A USO1 VCP VEGFA VEGFC VHL VHLL VIM VIP VTCN1 XIAP XK
XPNPEP2 XRCC1 YBX1 ZIC1 ZNF217 ZNF671

Gene list: Cervical Intraepithelial Neoplasia
Link: https://www.disgenet.org/browser/0/1/0/C2986622
